Organism: Canis lupus familiaris
Source: Gene Ontology annotations
Aspect: molecular function
Evidence codes: IBA biological aspect of ancestor; IEA electronic annotation

Genes annotated directly (1):
- LOC480510 (alanyl-tRNA editing protein Aarsd1): enables, IBA; IEA

GO term: Ser-tRNA(Ala) deacylase activity
Catalysis of the hydrolysis of misacylated Ser-tRNA(Ala).
Identifier: GO:0002196
Parent terms: is a aminoacyl-tRNA deacylase activity
